Organism: Homo sapiens
Source: Harmonizome dataset COSMIC Cell Line Gene Mutation Profiles
Set type: cell line
Association: gene-cell line associations by mutation of gene in cell line
Measurement: gene mutation by data aggregation

Genes (428):
FHOD3, CACNA1C, MYH7B, SP110, PGK2, KIF25, ARAP2, ADGRB2, BCL9, PALB2, CLOCK, TRPC6, NME3, MRPL2, FLG, SIDT2, CSMD1, ABCC12, SLC5A5, TMEM200C, LRP6, RNF217, TMPRSS7, STXBP4, DARS1,
CLASP1, SULF2, SALL2, RAPGEF4, ZNF547, LIG4, KMT2C, GNGT1, ENTR1, ADCY1, LINGO1, KIF21B, MAML1, PRUNE2, FCRL5, FASN, MYRIP, USP36, OTOF, IL6R, SIX2, HELZ2, FOXK2, LPO, PDZD2,
HESX1, KIAA0586, PKN1, SLC60A2, BRD10, IFT25, AOX1, RASAL2, MYADM, ACTL8, RHBDD2, SLC15A1, DSCAML1, FRYL, DNASE2, NTRK1, DOCK10, PCSK9, PRAM1, THOC6, PNPLA2, FRG2C, GPKOW, EPPK1, SLC6A2,
OR10J5, HNMT, ZNF394, NID1, MGST1, RUFY1, FOXL2, COG3, AIP, DPP6, FYN, PPARGC1A, DNAJA3, RIPOR3, SIRPG, TNK1, ADGRL2, ADGRD1, PSMB1, RNF111, NUP205, TUBGCP2, UFL1, PITRM1, LMTK2,
TMEM184A, STAT6, JPT1, TAS2R7, TSNAXIP1, B4GALT2, TMCO4, ZNF785, UHRF1, PRDM16, FCER2, DHX57, PPAN, NFE2L1, NECAP1, SUPT7L, TK1, CSPG4, PAM, ANKRD26, ARFGEF1, PRB4, POGLUT2, ZNF479, DHX16,
DDX12P, FRAS1, CEP70, ZNF232, MAPK15, CATSPERD, OR2T2, FMO4, SETD1B, CD200R1, PRKCG, DPYD, DDX55, PPARGC1B, OR51B6, HYAL3, OR2W3, CAMK1G, ZNF28, ZNF638, MYH2, SOS1, SLFNL1, COL4A6, CROCC,
TNFRSF10D, KIAA1549, BLM, FEM1C, PGAM4, TMEM63B, SCRIB, DNAH17, USP34, GET4, LILRB4, PLXND1, CAPN12, MLPH, CD27, CDX2, MAP3K6, HGFAC, PANK4, CYB5D1, NISCH, KCNH4, PACS1, PHRF1, HNRNPCL1,
KCNN2, ATAD5, DDX56, SVEP1, HOMEZ, SPSB2, PHOX2B, CMTM5, U2SURP, TTF1, IFRD2, ZMYM1, CYP27A1, NCK1, NBAS, ABCA12, ZNF600, FAM193A, NPSR1, FLNC, CNTNAP1, XPNPEP1, ZNF697, AKAP13, KCNC2,
COBL, METTL6, KIF4A, CYP4F8, ARVCF, BAZ2B, FAT1, ANKRD22, KRT4, OR2K2, SCN9A, ZNHIT2, VPS13A, ZFHX3, SDR39U1, PITPNM1, RAI14, MYB, GARIN4, SPRY4, FEV, USP42, CRAT, ZFP62, CNNM2,
RBMXL2, BTBD6, PRAG1, ZNF486, PHLPP2, SLC3A1, DAAM2, ADAM7, SACK1C, SEC22C, SRCAP, ZNF324, AAAS, INTS12, HPR, DMXL2, TNFSF8, PAMR1, SBF2, RAE1, ALG6, PKP2, KCNT1, AHNAK2, ATP2C1,
TFIP11, TCF25, ABCC8, PTGDR, PPAN-P2RY11, PCDHGA4, SHC1, AXIN2, PPP6R1, LAMA1, TAOK1, OGFOD1, MUC4, TFAP2A, DDX31, SMG6, XPO7, CR1, MYT1L, FCRL2, TMEM86A, SEC24A, ZSCAN20, FAM47A, DNMT1,
PCDHB3, HSPA14, PTGS2, VWA3B, ZNF319, CDH26, EIF4B, DNAH7, PTPN23, PHF21A, COL24A1, MUC6, PCDHB6, ACTR1A, ZNF253, CCDC88A, TG, PIAS4, SERPINI2, WDR87, TBC1D3P2, CCDC33, PAK2, VWA3A, GCK,
KIF26A, NEB, ZDHHC3, DIXDC1, COL4A4, SLC33A1, VPS18, MYBPC3, ABCA7, RAB3GAP2, NAPSB, CTNND2, CLSTN3, OVGP1, TCF7, LIAS, STK36, TRIM64C, RIPOR2, GZMA, NCF4, CEP97, ZFYVE28, PARP15, LTF,
DISP1, IFIH1, RPL14, GRIP1, ZNF573, DGUOK, NELL1, ZNF236, SLC14A2, PLEC, NUBPL, SLC25A31, ATN1, RSKR, ADNP, FOSL1, ARHGAP32, EP400, TTN, LCTL, NOC2L, PAPPA, NUP62, GOLGA5, LARP1B,
ENAM, PAWR, ATP10B, NCAN, CDCA8, MYO3B, MLN, ZNF66, MYO5B, ENPP7, MAZ, LY6G6E, PAPOLA, IGFN1, YARS2, TLX3, USF3, RNF216, XIRP2, MED16, ANKRD11, PDIA6, LAMA3, TAS2R13, CYP21A2,
MARVELD3, PTPRH, TAS2R46, CD300LF, MTMR2, TGM5, SNAPC4, SLC6A14, SIPA1L3, ADAMTS19, PRDM14, CFAP46, HLA-C, ALMS1, EGFL6, AKAP9, CUBN, FBRS, LRP5, CAT, SLC38A12, GPR137C, ZFPM2, SEPTIN9, APOB,
KMT2D, TRAK1, OSBPL3, ADCY8, RBBP6, ANKZF1, MUC2, PRTFDC1, TAOK2, RBM45, KRT37, HSPA13, UACA, GNAS, TMEM72, SERPINA10, FBN3, AP3D1, FANCA, MBNL2, PDXDC2P-NPIPB14P, THOP1, RIPK1, ASPG, TMEM52,
OR2M2, SLC25A48, ZNF808

Gene set: KGN
A immortal human ovary-derived fibroblast cell line cell that has the characteristics: Granulosa cell tumor. Possible to produce progesterone after HCG addition. Cell growth is slow. (Cell Line Ontology, CLO_0051454)
